Gi/o-coupled serotonin receptor activity
Canis lupus familiaris, Gene Ontology annotations

Combining with serotonin and transmitting the signal across the membrane by activation of the Gi/o subunit of an associated cytoplasmic heterotrimeric G protein complex. The Gi/o subunit subsequently inhibits adenylate cyclase and results in a decrease in cyclic AMP (cAMP) levels.

Identifier: GO:0001586
Synonyms: 5-HT1 receptor activity; serotonin receptor activity, coupled via Gi/o
Parent terms: is a G protein-coupled serotonin receptor activity
Aspect: molecular function
Evidence codes: IEA electronic annotation

Genes annotated directly (3):
- HTR1E (5-hydroxytryptamine receptor 1E): enables, IEA
- HTR1F (5-hydroxytryptamine receptor 1F): enables, IEA
- HTR5A (5-hydroxytryptamine receptor 5A): enables, IEA
